microRNA set: mir-6516
Organism: Mus musculus
Source: miEAA, miRBase Family precursor

microRNAs (1):
mmu-mir-6516
